# immunodeficiency 37

Organism: Homo sapiens
Source: GenCC gene-disease validity submissions

Genes (1):
- BCL10 (BCL10 immune signaling adaptor): moderate (autosomal recessive, Ambry Genetics); definitive (autosomal recessive, ClinGen) PMID:10400625 PMID:11163238; strong (autosomal recessive, Labcorp Genetics (formerly Invitae)) PMID:11163238 PMID:25365219; strong (autosomal recessive, PanelApp Australia) PMID:11163238 PMID:12910267; 1 more

Identifier: MONDO:0014491
